Disease: Lazy Leukocyte Syndrome
Species: Rattus norvegicus
Database: Rat Genome Database disease ontology annotations
Description: An autosomal recessive immunologic disorder with variable manifestations. Common features include early-onset recurrent respiratory infections, stomatitis, and cutaneous infections.
Identifier: DOID:9005933
Synonyms: periodic fever, immunodeficiency, and thrombocytopenia syndrome; PFITS; WDR1 DEFICIENCY; WDR1-RELATED CONDITION
Parent terms: is a neutropenia; is a syndrome; is a leukocyte disease
Evidence codes: ISO sequence orthology

Genes annotated directly (1):
- Wdr1 (WD repeat domain 1): ISO from OMIM; ISO from ClinVar PMID:25741868
